L-glucuronate reductase activity
Canis lupus familiaris, Gene Ontology annotations

Catalysis of the reaction: L-gulonate + NADP+ = D-glucuronate + H+ + NADPH.

Identifier: GO:0047939
Synonyms: glucuronate reductase activity
Parent terms: is a oxidoreductase activity, acting on the CH-OH group of donors, NAD or NADP as acceptor
Aspect: molecular function
Evidence codes: IEA electronic annotation

Genes annotated directly (1):
- A0A8I3RZB1: enables, IEA
